# symbiont-mediated perturbation of host defense response

Organism: Candida tropicalis MYA-3404
Source: Gene Ontology annotations
Aspect: biological process
Evidence codes: IEA electronic annotation

A process in which a symbiont interferes with the ability of the host to mount a defense in response to its presence. The host is defined as the larger of the organisms involved in a symbiotic interaction.

Genes annotated directly (1):
- CTRG_03052 (lipase family protein): acts upstream of or within, IEA

Further genes annotated to more specific terms (36):
- CDC19 (pyruvate kinase)
- ARP2 (actin-related protein 2)
- MP65 (putative family 17 glucosidase)
- CPH1 (homeodomain family transcription factor)
- SSK1 (mitogen-activated protein kinase kinase kinase)
- PGK1 (phosphoglycerate kinase)
- CUP2 (Cup2p)
- GPR1 (Gpr1p)
- SAP9 (aspartyl protease)
- ACO1 (aconitate hydratase)
- PHO84 (phosphate transporter)
- NCE103 (carbonate dehydratase)
- CTRG_04738 (uncharacterized protein)
- PRA1 (Pra1p)
- SIR2 (Sir2p)
- ENO1 (phosphopyruvate hydratase)
- CTRG_01132 (uncharacterized protein)
- CAP1 (DNA-binding transcription factor)
- CTRG_02113 (pepsin-like aspartic protease)
- SSD1 (mRNA-binding translational repressor)
- CYR1 (adenylate cyclase)
- ECE1 (candidalysin)
- NMD5 (Nmd5p)
- VPS11 (tethering complex subunit)
- CTRG_02903 (uncharacterized protein)
- RIM101 (alkaline-responsive transcriptional regulator)
- ADH1 (Adh1p)
- TDH3 (glyceraldehyde-3-phosphate dehydrogenase (phosphorylating))
- MET6 (5-methyltetrahydropteroyltriglutamate-homocysteine S-methyltransferase)
- RCA1 (Rca1p)
- SSB1 (Hsp70 family ATPase)
- TPI1 (triose-phosphate isomerase)
- FBA1 (fructose-bisphosphate aldolase)
- HSP70 (Hsp70 family chaperone)
- CTRG_01783 (inosine-5'-monophosphate dehydrogenase IMD2)
- SCH9 (serine/threonine protein kinase)

Identifier: GO:0052031
Synonyms: mitigation by symbiont of host defense response; modulation by symbiont of host defense response; perturbation by symbiont of host defense response
Parent terms: is a symbiont-mediated perturbation of host process
Child terms with annotated genes: symbiont-mediated perturbation of host immune response (36)
